Organism: Homo sapiens
Source: Harmonizome dataset GO Biological Process Annotations 2025
Set type: biological process
Association: gene-biological process associations from curated gene annotations
Measurement: association by literature curation

Genes (14):
ABHD2, ACOD1, CAV1, CSN1S1, NR1H3, SRC, TGFB1, TGFB2, TGFB3, THBS1, TRERF1, UBE3A, WBP2, YAP1

Gene list: response to progesterone
Any process that results in a change in state or activity of a cell or an organism (in terms of movement, secretion, enzyme production, gene expression, etc.) as a result of a progesterone stimulus. (Gene Ontology, GO_0032570)
Link: http://amigo.geneontology.org/amigo/term/GO:0032570
